PCDH11X (Homo sapiens): relations recorded in MSigDB transcription factor motif sets

PCDH11X has its expression controlled by DBP; ELK1; FOXA1; FOXL1; GATA1; LEF1; MAZ; MEF2A; POU2F1; TEF; ZNF384.